phosphatidylinositol phosphate binding
Dictyostelium discoideum, Gene Ontology annotations

Binding to phosphatidylinositol phosphate.

Identifier: GO:1901981
Parent terms: is a phospholipid binding
Child terms with annotated genes: phosphatidylinositol-4,5-bisphosphate binding (22); phosphatidylinositol-3,4,5-trisphosphate binding (26); phosphatidylinositol-5-phosphate binding (1); phosphatidylinositol-3-phosphate binding (10); phosphatidylinositol-4-phosphate binding (3); phosphatidylinositol-3,5-bisphosphate binding (5)
Aspect: molecular function
Evidence codes: IBA biological aspect of ancestor; IDA direct assay

Genes annotated directly (1):
- DDB_G0282233 (hypothetical protein): enables, IDA PMID:27170354

Genes annotated directly: enables, IBA (4):
hipA, DDB_G0295483, DDB_G0276221, DDB_G0293570

Further genes annotated to more specific terms (58):
accA, adcA, atg18, clmA, cpnC, ctxA, dagA, DDB_G0269272, DDB_G0271108, DDB_G0271806, DDB_G0272486, DDB_G0272949, DDB_G0272971, DDB_G0274775, DDB_G0276689, DDB_G0277419, DDB_G0277777, DDB_G0280921, DDB_G0281265, DDB_G0282055, DDB_G0282057, DDB_G0286695, DDB_G0288371, DDB_G0289833, DDB_G0289979,
DDB_G0292622, DDB_G0293166, DDB_G0293920, epnA, exoc1, exoc7, gnrA, gnrB, gnrC, gxcDD, gxcK, kif1, lmpA, myoD, myoE, myoF, phdA, phg2, pkbA, proC, pten, rpkA, sevA, talA, talB,
vilA, vilB, vilC, vilD, vps36, wasA, wdr45l, xacC
